8-oxo-dGDP phosphatase activity
Canis lupus familiaris, Gene Ontology annotations

Catalysis of the reaction 8-oxo-dGDP + H2O = 8-oxo-dGMP + phosphate.

Identifier: GO:0044715
Parent terms: is a nucleoside diphosphate phosphatase activity
Aspect: molecular function
Evidence codes: IBA biological aspect of ancestor; IEA electronic annotation

Genes annotated directly (2):
- NUDT15 (nudix hydrolase 15): enables, IBA
- NUDT18 (nudix hydrolase 18): enables, IBA; IEA
